# MP_ABNORMAL_POSTURE

Organism: Mus musculus
Source: MSigDB 2026.2.Mm, Mammalian Phenotype Ontology

atypical intentionally or habitually assumed position of the limbs or carriage of the body

Members (247):
Abcd2, Abcg5, Ache, Ank, Apc, Aprt, Araf, Ascc2, Atp2b2, Atp7a, Atp8a2, B4gat1, Bcs1l, Bdnf, Bmal1, Btd, Cacna1a, Cacnb1, Cacnb4, Camsap3, Camta1, Caprin1, Cask, Casr, Cc2d1a,
Ccl2, Ccn3, Ccnd2, Cdh23, Cdo1, Chd7, Chordc1, Chrng, Cib3, Ckap4, Clcn1, Clcn3, Clcn7, Clp1, Cntn1, Cntnap1, Col25a1, Col5a2, Cplx2, Crim1, Ctnnb1, Cyba, Cyld, Dcbld2, Dlgap4,
Dnaaf4, Dnajc11, Dnajc5, Dnm1, Drd1, Drd2, Dscam, Dst, Dync1h1, Ebf2, Ecsit, Egr3, Eif2ak3, Eif4a2, Elmod1, Elp1, Enpp1, Fbn1, Fbxo45, Fcgr2b, Fdxacb1, Fgf14, Fig4, Flnb, Foxa2,
Foxp3, Frrs1l, Fshr, Fzd4, Gabbr1, Gabra1, Gabra2, Gabrg2, Gal3st1, Gamt, Gan, Gch1, Glra1, Glrb, Gnas, Gorab, Gphn, Gria2, Grid2, Grm1, Hcn2, Hcrt, Herc3, Hexb, Hgs,
Hoxa4, Htr2c, Htra2, Htt, Ift56, Il2, Ilk, Inpp4a, Ireb2, Itgb1, Kat2a, Kat6a, Kcna1, Kcna2, Kcne1, Kcnj10, Kcnn2, Kctd1, Kif1a, Kif6, Kl, Kmt2a, Lamb1, Large1, Lepr,
Lgi4, Lmna, Lmod2, Lmx1a, Lrig2, Lrp4, Lrsam1, Lyz2, Maoa, Map1b, Marveld1, Mcm2, Mcoln1, Mdfic, Mecom, Memo1, Meox2, Mier1, Mpz, Mrpl3, Mta3, Mybl1, Mycbp2, Myo5a, Myo7a,
Mysm1, Myt1l, Ndufs4, Neurog2, Nfkb2, Ngfr, Nlrp6, Nmnat2, Npr2, Npr3, Nptn, Nrg1, Nrxn2, Nsd3, Ntf3, Ogfod3, Olig2, Opa3, Otog, Otop1, Parl, Pbx1, Pdss2, Pex2, Phyh,
Prf1, Prkn, Psip1, Ptpn2, Pura, Pycr2, Rab27a, Raf1, Rb1, Reep1, Relb, Reln, Rnd3, Rora, Runx3, Ryr1, Sbf2, Scd1, Scn10a, Scn1a, Scn8a, Scube3, Sema3a, Sil1, Slc12a5,
Slc12a6, Slc17a6, Slc17a7, Slc25a12, Slc27a4, Slc2a1, Slc32a1, Slc35c1, Slc6a9, Slc7a10, Smad3, Smap1, Smpd1, Smurf1, Sox10, Sox14, Spns2, Sptbn4, Stac3, Strbp, Stx11, Suz12, Synj1, Tcf15, Tcof1,
Tfeb, Tgfb1, Timd6, Timp3, Tk1, Tor1a, Tpp1, Trak1, Trib2, Trps1, Trpv4, Ube3a, Unc5c, Ush1c, Vamp1, Vipr1, Vps54, Wnt1, Zfp521, Zfyve26, Zic5, Zmpste24

Exact source: MP:0001504
